Structure: lumbar dorsal root ganglion
Species: Mus musculus
Database: Alliance of Genome Resources curated wild-type expression
Identifier: EMAPA:36678
Parent terms: is a dorsal root ganglion
Child terms with annotated genes: L1 dorsal root ganglion (8); L2 dorsal root ganglion (2); L3 dorsal root ganglion (2); L4 dorsal root ganglion (11); L5 dorsal root ganglion (4); L6 dorsal root ganglion (2)
Aspect: anatomical structure

Genes expressed here (32):
- Rps6ka1 (ribosomal protein S6 kinase A1): (TS28, RNA in situ) PMID:37068088
- Runx1 (runt related transcription factor 1): (TS28, immunohistochemistry) PMID:22787056; (TS24, RNA in situ) PMID:22787056
- Ntrk2 (neurotrophic tyrosine kinase, receptor, type 2): (TS20, RNA in situ) PMID:17584746; (TS28, RNA in situ) PMID:24027274
- Ret (ret proto-oncogene): (TS27, immunohistochemistry) PMID:34338291; (TS28, RNA in situ) PMID:24027274; 1 more
- Tlx3 (T cell leukemia, homeobox 3): (TS28, immunohistochemistry) PMID:22787056
- Rps6ka3 (ribosomal protein S6 kinase A3): (TS28, RNA in situ) PMID:37068088
- Ntrk3 (neurotrophic tyrosine kinase, receptor, type 3): (TS28, RNA in situ) PMID:24027274
- Htra1 (HtrA serine peptidase 1): (TS20, immunohistochemistry) PMID:15557215
- Trpv1 (transient receptor potential cation channel, subfamily V, member 1): (TS28, RT-PCR) PMID:34338291; (TS27, RNA in situ) PMID:22787056
- Mirc35hg (microRNA cluster 35, host gene): (TS28, knock-in reporter) PMID:23341629
- Nefh (neurofilament, heavy polypeptide): (TS26, immunohistochemistry) PMID:22048169
- Trpa1 (transient receptor potential cation channel, subfamily A, member 1): (TS28, RT-PCR) PMID:34338291
- Runx3 (runt related transcription factor 3): (TS23, immunohistochemistry) PMID:33649316
- Scn10a (sodium channel, voltage-gated, type X, alpha): (TS28, RT-PCR) PMID:34338291
- Pvalb (parvalbumin): (TS23, immunohistochemistry) PMID:33649316; (TS26, immunohistochemistry) PMID:22048169
- Hpse2 (heparanase 2): (TS22, immunohistochemistry) PMID:25145936
- Ntmt1 (N-terminal Xaa-Pro-Lys N-methyltransferase 1): (TS20, RNA in situ) PMID:39349721
- Mrgprd (MAS-related GPR, member D): (TS24, RNA in situ) PMID:22787056
- Ntmt2 (N-terminal Xaa-Pro-Lys N-methyltransferase 2): (TS20, RNA in situ) PMID:39349721
- Hpse (heparanase): (TS22, immunohistochemistry) PMID:25145936
- Col28a1 (collagen, type XXVIII, alpha 1): (TS28, immunohistochemistry) PMID:20830809
- Pirt (phosphoinositide-interacting regulator of transient receptor potential channels): (TS27, RNA in situ) PMID:16139508
- Trpm8 (transient receptor potential cation channel, subfamily M, member 8): (TS27, RNA in situ) PMID:22787056; (TS24, RNA in situ) PMID:22787056; 1 more
- Lrig1 (leucine-rich repeats and immunoglobulin-like domains 1): (TS27, immunohistochemistry) PMID:34338291; (TS28, immunohistochemistry) PMID:34338291
- Ntrk1 (neurotrophic tyrosine kinase, receptor, type 1): (TS26, immunohistochemistry) PMID:22048169; (TS28, RNA in situ) PMID:24027274; 1 more
- Calca (calcitonin/calcitonin-related polypeptide, alpha): (TS26, immunohistochemistry) PMID:22048169; (TS28, RNA in situ) PMID:24027274; 1 more
- Rps6ka2 (ribosomal protein S6 kinase A2): (TS28, RNA in situ) PMID:37068088
- Ngfr (nerve growth factor receptor (TNFR superfamily, member 16)): (TS26, immunohistochemistry) PMID:22048169
- Pou4f3 (POU domain, class 4, transcription factor 3): (TS23, immunohistochemistry) PMID:33649316
- Prph (peripherin): (TS26, immunohistochemistry) PMID:22048169; (TS28, immunohistochemistry) PMID:34338291
- Lrig3 (leucine-rich repeats and immunoglobulin-like domains 3): (TS28, immunohistochemistry) PMID:34338291; (TS27, immunohistochemistry) PMID:34338291
- Lrig2 (leucine-rich repeats and immunoglobulin-like domains 2): (TS22, immunohistochemistry) PMID:25145936

Further genes annotated to more specific terms (10):
Gfra2, Lin28b, Tenm3, Adgrl2, Calb1, Calb2, Gfra1, Tac1, Nefm, Lin28a
